transcription initiation at RNA polymerase III promoter
Xenopus laevis, Gene Ontology annotations

A transcription initiation process that takes place at a RNA polymerase III gene promoter. Transfer RNAs (tRNA) genes, as well as some other non-coding RNAs, are transcribed by RNA polymerase III.

Identifier: GO:0006384
Synonyms: transcription initiation from Pol III promoter; transcription initiation from RNA polymerase III promoter
Parent terms: is a DNA-templated transcription initiation; part of transcription by RNA polymerase III
Aspect: biological process
Evidence codes: IEA electronic annotation

Genes annotated directly: acts upstream of or within, IEA (5):
crcp.S, gtf3c4.L, gtf3c5.S, snapc5.L, snapc5.S
